GO term: queuosine nucleosidase activity
Species: Sus scrofa
Database: Gene Ontology annotations
Description: Catalysis of the reaction: queuosine 5'-phosphate + H2O = queuine + D-ribose 5-phosphate.
Identifier: GO:0106432
Synonyms: queuosine nucleoside glycosylase; tRNA queuosine nucleoside glycosylase
Parent terms: is a purine nucleosidase activity
Aspect: molecular function
Evidence codes: IEA electronic annotation

Genes annotated directly (1):
- QNG1 (Q-nucleotide N-glycosylase 1): enables, IEA
